Organism: Homo sapiens
Source: Probes & Drugs

Targets (12):
- RAB9A (RAB9A, member RAS oncogene family): biochemical pActivity 6.2
- NFKB2 (nuclear factor kappa B subunit 2): biochemical pActivity 5.51
- NPC1 (NPC intracellular cholesterol transporter 1): biochemical pActivity 5.9
- SMN1 (survival of motor neuron 1, telomeric): biochemical pActivity 5.65
- RELA (RELA proto-oncogene, NF-kB subunit): biochemical pActivity 5.51
- HPGD (15-hydroxyprostaglandin dehydrogenase): biochemical pActivity 4.5
- FTL (ferritin light chain): biochemical pActivity 4.25
- PHKA2 (phosphorylase kinase regulatory subunit alpha 2): biochemical pActivity 4.8
- PKM (pyruvate kinase M1/2): biochemical pActivity 4.65
- RORC (RAR related orphan receptor C): biochemical pActivity 4.9
- NFKB1 (nuclear factor kappa B subunit 1): biochemical pActivity 5.51
- TP53 (tumor protein p53): biochemical pActivity 4.85

Compound: WAY-388518
